Organism: Homo sapiens
Source: Gene Ontology annotations
Aspect: molecular function
Evidence codes: IBA biological aspect of ancestor; IDA direct assay; IEA electronic annotation; IPI physical interaction

Genes annotated directly (4):
- ASIP (agouti signaling protein): enables, IEA
- MRAP: enables, IPI with MC3R PMID:19329486; IBA
- MRAP2: enables, IPI with MC3R PMID:19329486; IBA
- POMC (proopiomelanocortin): enables, IPI with MC3R PMID:19743876; IDA PMID:8463333

GO term: type 3 melanocortin receptor binding
Binding to a type 3 melanocortin receptor.
Identifier: GO:0031781
Parent terms: is a melanocortin receptor binding
